microRNA set: positive regulation of T cell migration (GO:2000406)
Species: Rattus norvegicus
Database: miEAA, GO Annotations indirect mature

microRNAs (3):
- rno-miR-133a-5p
- rno-miR-141-3p
- rno-miR-195-5p
